GTEx eQTL 2025
Organism: Homo sapiens
Source: Harmonizome
Significance values for all gene-SNP pairs testing likelihood that SNP affects gene expression

BMERB1 (chr16_15404950_T_C_b38; SNP on Chromosome 16 (Genotype Tissue Expression, rs222907))
ITGB3BP (chr1_63456211_T_C_b38; SNP on Chromosome 1 (Genotype Tissue Expression, rs12724335))
EGLN2 (chr19_40799888_CTCTG_C_b38; SNP on Chromosome 19 (Genotype Tissue Expression, rs111833532))
NLE1, UNC45B (chr17_35157072_AC_A_b38; SNP on Chromosome 17 (Genotype Tissue Expression, rs202186457))
HSBP1L1 (chr18_79965655_A_G_b38; SNP on Chromosome 18 (Genotype Tissue Expression, rs12956003))
NUMB (chr14_73467592_G_A_b38; SNP on Chromosome 14 (Genotype Tissue Expression, rs12590564))
MEAK7 (chr16_84502184_C_G_b38; SNP on Chromosome 16 (Genotype Tissue Expression, rs692081))
PIK3R5 (chr17_8890588_T_C_b38; SNP on Chromosome 17 (Genotype Tissue Expression, rs365024))
RGPD4 (chr2_107818879_A_C_b38; SNP on Chromosome 2 (Genotype Tissue Expression, rs9750855))
WDR5 (chr9_134147998_T_C_b38; SNP on Chromosome 9 (Genotype Tissue Expression, rs28549758))
C9orf153 (chr9_86259572_T_C_b38; SNP on Chromosome 9 (Genotype Tissue Expression, rs41283657))
SLC23A1 (chr5_139374887_G_C_b38; SNP on Chromosome 5 (Genotype Tissue Expression, rs6596473))
DKKL1 (chr19_49365794_T_G_b38; SNP on Chromosome 19 (Genotype Tissue Expression, rs2303759))
BRD7 (chr16_50337552_T_G_b38; SNP on Chromosome 16 (Genotype Tissue Expression, rs11644259))
KANSL2 (chr12_48654955_G_T_b38; SNP on Chromosome 12 (Genotype Tissue Expression, rs3741628))
FMO5 (chr1_147223284_C_G_b38; SNP on Chromosome 1 (Genotype Tissue Expression, rs2078325))
NUDCD3 (chr7_44364244_G_T_b38; SNP on Chromosome 7 (Genotype Tissue Expression, rs73101755))
TRMO (chr9_97898909_G_A_b38; SNP on Chromosome 9 (Genotype Tissue Expression, rs10818239))
CAND2 (chr3_12796794_G_C_b38; SNP on Chromosome 3 (Genotype Tissue Expression, rs12631514))
TUBB3 (chr16_89896227_C_A_b38; SNP on Chromosome 16 (Genotype Tissue Expression, rs75110337))
VIPR2 (chr7_159114973_G_T_b38; SNP on Chromosome 7 (Genotype Tissue Expression, rs17837879))
TOR1B (chr9_129806221_C_T_b38; SNP on Chromosome 9 (Genotype Tissue Expression, rs10116248))
BLOC1S2 (chr10_100186401_TC_T_b38; SNP on Chromosome 10 (Genotype Tissue Expression, rs28372850))
KRTAP10-6 (chr21_44596298_T_C_b38; SNP on Chromosome 21 (Genotype Tissue Expression, rs1211089))
THAP3 (chr1_6625606_CCG_C_b38; SNP on Chromosome 1 (Genotype Tissue Expression, rs70981393))
NDUFAF1 (chr15_41498262_C_T_b38; SNP on Chromosome 15 (Genotype Tissue Expression, rs1757460))
PILRA, PILRB (chr7_100328899_A_G_b38; SNP on Chromosome 7 (Genotype Tissue Expression, rs1059129))
OLFM4 (chr13_52815359_G_T_b38; SNP on Chromosome 13 (Genotype Tissue Expression, rs7319485))
AKR1C3 (chr10_5030876_C_T_b38; SNP on Chromosome 10 (Genotype Tissue Expression, rs7899089))
CORIN (chr11_47111173_A_T_b38; SNP on Chromosome 11 (Genotype Tissue Expression, rs12796744))
